syndromic X-linked intellectual disability 34
Mus musculus, Alliance of Genome Resources disease annotations

A syndromic X-linked intellectual disability characterized by delayed psychomotor development, intellectual disability, impaired speech, dysmorphic facial features, and mild structural brain abnormalities, including thickening of the corpus callosum that has material basis in mutation in the NONO gene on chromosome Xq13.

Identifier: DOID:0060817
Synonyms: macrocephaly-intellectual disability-left ventricular non compaction syndrome; MENTAL RETARDATION, X-LINKED, SYNDROMIC, MIRCSOF-LANGOUET TYPE; MRXS34; MRXSML; syndromic X-linked intellectual developmental disorder 34; syndromic X-linked mental retardation 34
Parent terms: is a syndromic X-linked intellectual disability
Evidence codes: IEA electronic annotation

Associated genes (1):
- Nono (non-POU-domain-containing, octamer binding protein): implicated via orthology, IEA based on NONO (Hsa)
